# diadenosine hexaphosphate catabolic process

Organism: Gallus gallus
Source: Gene Ontology annotations
Aspect: biological process
Evidence codes: IBA biological aspect of ancestor

The chemical reactions and pathways resulting in the breakdown of diadenosine hexaphosphate.

Genes annotated directly (1):
- NUDT4 (nudix hydrolase 4): involved in, IBA

Identifier: GO:1901909
Synonyms: diadenosine hexaphosphate catabolism; diadenosyl hexaphosphate breakdown; diadenosyl hexaphosphate catabolic process; diadenosyl hexaphosphate catabolism; diadenosyl hexaphosphate degradation
Parent terms: is a diadenosine polyphosphate catabolic process
